Organism: Danio rerio
Source: Alliance of Genome Resources disease annotations
Further genes annotated only to more specific terms: 1342
Evidence codes: IEA electronic annotation

Associated genes (4):
- smad4b (SMAD family member 4b): implicated via orthology, IEA based on SMAD4 (Hsa)
- apc2 (APC regulator of WNT signaling pathway 2): implicated via orthology, IEA based on Apc (Dme), Apc2 (Dme)
- smad4a (SMAD family member 4a): implicated via orthology, IEA based on SMAD4 (Hsa)
- ces2a (carboxylesterase 2a): implicated via orthology, IEA based on CES1 (Hsa)

Disease: gastrointestinal system cancer
An organ system cancer located in gastrointestinal tract that is manifested in organs of the gastrointestinal system.
Identifier: DOID:3119
Synonyms: cancer of digestive system; cancer of gastrointestinal tract; cancer of the digestive system; cancer of the gastrointestinal tract; digestive system cancer; digestive system cancers
Parent terms: is a organ system cancer; is a Gastrointestinal Neoplasms
Child terms with annotated genes: gastrointestinal carcinoma (2); pharynx cancer (95); hepatobiliary system cancer (771); intestinal cancer (671); stomach cancer (322); esophageal cancer (203); oral cavity cancer (167); gastrointestinal lymphoma (1); gastrointestinal stromal tumor (24)
